X-linked Charcot-Marie-Tooth disease type 1
Homo sapiens, Orphanet rare diseases and associated genes

A rare genetic peripheral sensorimotor neuropathy characterized by an X-linked dominant inheritance pattern and adolescence onset in males of progressive, distal, moderate to severe muscle weakness and atrophy in lower extremities and intrinsic hand muscles, pes cavus, bilateral foot drop, reduced or absent tendon reflexes, as well as mild to moderate sensory impairment in lower extremities. Females tend to have milder manifestations or may be asymptomatic. Sensorineural deafness and (often transient) central nervous system involvement have also been reported.

Identifier: ORPHA:101075
Parent terms: is a X-linked Charcot-Marie-Tooth disease

Associated genes (1):
- GJB1 (gap junction protein beta 1): disease-causing germline mutation(s), PMID:20301548
